Gene list: Pulmonary Emphysema
Species: Homo sapiens
Database: Harmonizome dataset DisGeNET Gene-Disease Associations
Link: https://www.disgenet.org/browser/0/1/0/C0034067
Set type: disease
Association: gene-disease associations curated from genetic association studies
Measurement: genetic association by data aggregation from genome-wide association and other genetic association studies

Genes (331):
TPP1 TM7SF2 MARK2 IL10 FOXP3 NKX2-1 NREP CYP2A6 MPHOSPH10 TERF2 CYP26A1 GRN ITGAX ABHD2 CELA1 FSTL1 JAK2 NR4A1 MOK TBPL1 NOS2 SMS HDAC10 CX3CR1 VCP
SMPD2 RNF5 IL13 FAS TAFAZZIN CLEC4D C3AR1 GSTM2 PALD1 MMP2 TGFB1 IRF3 PGPEP1 PTPRO HLA-DQB1 LCN1 ISYNA1 CADM1 CHI3L1 MEFV CCN1 KHDRBS1 F2R SERPINA3 CD34
MTPAP LILRB1 LRP5 GABPA ACP3 LGALS9 MRPS30 KL BMP1 GCG CCL5 MSC CD274 GSTM1 IL17A TGFBR2 SESN2 CTNNB1 JUN CLPTM1L VEGFA SLC26A3 H2AX CNR1 MYH10
VCAN ATP6V0A2 BICD1 LOC105371045 FBN1 APOA1 RGN PRMT6 PSMC5 ABCB1 DDIT4 NOS3 TNFSF10 PCSK9 APEX1 TIMP2 BLVRA CTSS S100A8 MTOR IL37 FOS TGFBR3 PECAM1 DNM1L
XRCC6 EGF TDP1 GPR183 SGMS2 NUP62 MAPK3 ACVR1B CD14 GULP1 IFNG LOXL1 CFTR PRTN3 EHMT1 IGFBP3 ANGPT1 AMFR MBTPS1 GPX1 SFTPC ACE AGT RHO TLR9
NLRP1 LOXL2 HGF PLAGL2 RMDN2 MMP14 SLC52A2 SOAT1 IL6 CX3CL1 A2M EPHX1 NR0B2 RMDN3 CDKN2A HHIP TNF ABI3BP CASP3 SERPINE2 FLNA FES PGF LRPPRC FDPS
MMP28 AGER SLIT2 IL18 CDT1 DCTN4 SFTPD PPT2 HIF1A TGFBR1 TGFB3 PCNA DEXI SCGB1A1 HMOX1 KLF10 SYBU ABCA3 PLTP ZGLP1 SIGLEC9 NFE2 NFE2L2 COMMD1 TERT
ITGB6 CH25H WNT3A SMAD7 IGFBP7 NPSR1 ORC4 AMOTL1 PDAP1 KDR BSG CXCL13 TP53 CDK4 LOX XK IL6ST PTPN6 FBL ZBTB7C NOS1 EPCAM TGFA LTBP2 PIK3CA
CAT CYP2B6 TFEB MMP7 ALB STAT3 KLF9 TUSC2 STAT6 ENTPD1 DSP FOXO3 EGFR SLPI SERPING1 NR1I2 SNRPF SFTPB NLRP3 MMP9 GZMB SOD1 FOSB PTEN VDR
C3 GTF2H1 SFRP1 PSG2 MAN1C1 ALDH2 EIF2AK3 SKP2 CXCL8 KEAP1 TLR2 EPAS1 PTMA CASP9 IL4 CD46 IKBKB IGF1 IL18R1 MYD88 CRP MAP1LC3B ZNF816 IL1B OAZ1
TIMP1 TGFB2 CD74 ADRB2 ASAP2 LMAN2L CEACAM5 KIF20B SMAD3 CEACAM7 EPHX2 MPO PDGFA S100A4 SIRT1 CD207 PPARG MMP1 PARP1 TIMP3 LTBP4 PINK1 CLOCK EFEMP2 FEV
IL16 HDAC4 CCL2 MMP10 HBEGF TXN FOSL1 SLC2A10 SFXN1 CASP1 SQSTM1 ABCA1 JUNB FGFR1 MDM2 NFKB1 ADAM9 IL33 MMP12 AIMP1 CEACAM3 FUT8 ELANE EGR1 IL17RA
REG3A SERPINE1 DNER FBLN5 CHRNA3 FAM13A FGF7 SERPINI1 PAPOLA SMARCAL1 CAV1 GSTP1 PRCP SERPINA1 SERPIND1 HPX CTSE ELN RMDN1 FLCN DDIT3 HDAC2 GLP1R ASAP1 TLR4
ITGAM JUND IGFBP5 APOM XPR1 GSTT1
